Organism: Homo sapiens
Source: Gene Ontology annotations
Aspect: biological process
Evidence codes: IBA biological aspect of ancestor; IDA direct assay; IEA electronic annotation; IMP mutant phenotype; ISS sequence or structural similarity; NAS non-traceable author statement; TAS traceable author statement

Genes annotated directly (21):
- EPO (erythropoietin): involved in, IDA PMID:9722506
- FGF10 (fibroblast growth factor 10): involved in, IDA PMID:12804770
- HRAS (HRas proto-oncogene, GTPase): involved in, NAS PMID:35831509
- IGF1 (insulin like growth factor 1): involved in, IDA PMID:9722506
- KRAS (KRas proto-oncogene, GTPase): involved in, NAS PMID:35831509
- MMD2 (monocyte to macrophage differentiation associated 2): involved in, IDA PMID:21968647
- MRAS (muscle RAS oncogene homolog): involved in, NAS PMID:35831509
- NGF (nerve growth factor): involved in, ISS (occurs in neuron; has input UniProtKB:P70425); IEA
- NOTCH1 (notch receptor 1): involved in, IDA (part of cellular response to tumor cell) PMID:11306509; IEA
- NOTCH2 (notch receptor 2): involved in, IDA (part of cellular response to tumor cell) PMID:11306509; IEA
- NRAS (NRAS proto-oncogene, GTPase): involved in, NAS PMID:35831509
- NTRK1 (neurotrophic receptor tyrosine kinase 1): involved in, IDA PMID:15488758
- PICALM (phosphatidylinositol binding clathrin assembly protein): involved in, IMP (occurs in cerebral cortex endothelial cell; has input RAB5A; occurs in cerebral cortex endothelial cell; has input RAB11B) PMID:26005850
- PPP1CA (protein phosphatase 1 catalytic subunit alpha): involved in, NAS PMID:35831509
- PPP1CB (protein phosphatase 1 catalytic subunit beta): involved in, NAS PMID:35831509
- PPP1CC (protein phosphatase 1 catalytic subunit gamma): involved in, NAS PMID:35831509
- RASGEF1A (RasGEF domain family member 1A): involved in, IDA PMID:17121879
- RASGRF1 (Ras protein specific guanine nucleotide releasing factor 1): involved in, TAS (has input RIT2; occurs in neuron) PMID:11877426; ISS
- RASGRP1 (RAS guanyl releasing protein 1): involved in, IMP (causally upstream of natural killer cell cytokine production) PMID:19933860
- SHOC2 (SHOC2 leucine rich repeat scaffold protein): involved in, IMP PMID:16630891; IMP PMID:19684605; NAS PMID:35831509; IBA
- WHR1 (winged helix repair factor 1): involved in, IDA PMID:30712867

Shown not to apply (1):
- NTRK1 : involved in, IDA PMID:15488758

Complexes and other annotated entities (6):
- SHOC2-MRAS-PPP1CB complex: involved in, NAS PMID:35831509
- SHOC2-MRAS-PPP1CC complex: involved in, NAS PMID:35831509
- SHOC2-NRAS-PPP1CA complex: involved in, NAS PMID:35831509
- SHOC2-HRAS-PPP1CA complex: involved in, NAS PMID:35831509
- SHOC2-KRAS-PPP1CA complex: involved in, NAS PMID:35831509
- SHOC2-MRAS-PPP1CA complex: involved in, NAS PMID:35831509

GO term: positive regulation of Ras protein signal transduction
Any process that activates or increases the frequency, rate or extent of Ras protein signal transduction.
Identifier: GO:0046579
Synonyms: up regulation of Ras protein signal transduction; up-regulation of Ras protein signal transduction; upregulation of Ras protein signal transduction
Parent terms: is a regulation of Ras protein signal transduction; is a positive regulation of small GTPase mediated signal transduction
Regulates: positively regulates Ras protein signal transduction
